Organism: Danio rerio
Source: FishEnrichr library Phenotype GeneRIF Predicted zscore
Set type: genes predicted for the term from their co-expression with genes already linked to it

Genes (97):
tbx16, yap1, atp2b1a, gpc4, vrtn, slc2a2, arf1, irx7, sae1, wls, snai1a, ror2, sec31a, cyp26a1, smo, metap2b, pllp, gar1, cdx4, her7, rbm24a, sall4, nucleolin, s100s, mttp,
gata6, elavl1a, crabp2b, ftr82, slc17a8, dlc, met, her8a, ssrp1a, id1, sp7, gfi1aa, snu13b, fzd7a, her1, otol1a, csad, ephb4b, ryk, her11, tmc2a, foxa2, sfrp1a, snw1, vox,
tm4sf5, efnb2b, grhl3, foxa3, ddx39ab, kcng4b, nog1, dkc1, ctcf, msgn1, lft2, fbl, ihha, noto, fgf8a, dkk1b, slc43a1a, hes3, tdgf1, dlx3b, f10, lft1, fzd7b, stm, has2,
gsc, ccnd1, apela, fgf10b, dio1, pcsk5a, fgf3, wnt5b, hspb1, akap12b, etv4, bms1, foxi1, dpy30, nop10, gpx4a, arf5, dld, alcamb, dvl2, bmp2a, hdac1

Gene set: liver primordium
